Organism: Mus musculus
Source: MSigDB 2026.2.Mm, Mammalian Phenotype Ontology

Members (11):
Agbl5, Ccdc178, Cep78, Cfap119, Cfap65, Ggnbp2, Pfn3, Pfn4, Spag17, Spag4, Spast

Gene list: MP_ABNORMAL_MANCHETTE_ASSEMBLY
any anomaly in the aggregation, arrangement and/or bonding together of a set of components to form a manchette
Exact source: MP:0031374
